Set: abnormal interferon-alpha secretion
Species: Mus musculus (genes given as human orthologs)
Database: Harmonizome dataset MPO Gene-Phenotype Associations
Description: anomaly in the production or release of one of the type I interferons produced by peripheral blood leukocytes or lymphoblastoid cells that has antiviral activity and activates natural killer cells and B cells (Mammalian Phenotype Ontology, MP_0008557)
Link: http://www.informatics.jax.org/searches/Phat.cgi?id=MP:0008557
Set type: phenotype
Association: gene-phenotype associations from phenotyping studies of knockout mice
Measurement: association by various assays depending on phenotype

Genes (24):
IRAK1 MAPK14 PELI1 IRF9 FLT3 TANK UNC93B1 MYD88 IRAK4 CXCL6 IFNAR1 PACSIN1 RSAD2 IRF5 DHX58 IFNAR2 TLR9 IRF1 MAVS IRAK2 IRF7 IFIH1 AZI2 MAP3K8
